# protein linear polyubiquitination

Organism: Mus musculus
Source: Gene Ontology annotations
Aspect: biological process
Evidence codes: IBA biological aspect of ancestor; IEA electronic annotation; ISO sequence orthology; ISS sequence or structural similarity

A protein ubiquitination process in which a linear polymer of ubiquitin, formed by the amino-terminal methionine (M1) of one ubiquitin molecule and by the carboxy-terminal glycine (G76) of the next, is added to a protein.

Genes annotated directly (6):
- Ripk2 (receptor (TNFRSF)-interacting serine-threonine kinase 2): acts upstream of or within, ISO
- Nagk (N-acetylglucosamine kinase): acts upstream of or within, ISO
- Rnf31 (ring finger protein 31): involved in, ISS; IBA; IEA; ISO
- Rbck1 (RanBP-type and C3HC4-type zinc finger containing 1): involved in, ISS; IEA; ISO
- Nod2 (nucleotide-binding oligomerization domain containing 2): acts upstream of or within, ISO
- Sharpin (SHANK-associated RH domain interacting protein): involved in, ISS; IEA; ISO

Identifier: GO:0097039
Parent terms: is a protein polyubiquitination
